# cellular response to peptide

Organism: Rattus norvegicus
Source: Gene Ontology annotations
Aspect: biological process
Evidence codes: IDA direct assay; IEP expression pattern; IMP mutant phenotype; ISO sequence orthology

Any process that results in a change in state or activity of a cell (in terms of movement, secretion, enzyme production, gene expression, etc.) as a result of a peptide stimulus.

Genes annotated directly (15):
- Fis1 (fission, mitochondrial 1): involved in, IDA PMID:24103571
- Nfkb1 (nuclear factor kappa B subunit 1): involved in, IDA PMID:19765580
- Id1 (inhibitor of DNA binding 1): involved in, IEP PMID:16706836
- Hnrnph1 (heterogeneous nuclear ribonucleoprotein H1): involved in, IEP PMID:18024178
- Smpd3 (sphingomyelin phosphodiesterase 3): acts upstream of or within, ISO
- Ano1 (anoctamin 1): involved in, IMP PMID:20335661
- Akr1b1 (aldo-keto reductase family 1 member B1): involved in, IEP PMID:17490626
- Ppp1r9b (protein phosphatase 1, regulatory subunit 9B): involved in, IEP PMID:21123436
- Atp5f1b (ATP synthase F1 subunit beta): involved in, IEP PMID:14673795
- Casr (calcium-sensing receptor): involved in, IEP PMID:22678567
- Npr2 (natriuretic peptide receptor 2): involved in, ISO
- Akt1 (AKT serine/threonine kinase 1): acts upstream of or within, ISO | involved in, IEP PMID:18772167
- Timp1 (TIMP metallopeptidase inhibitor 1): involved in, IEP PMID:17555880
- Atp5pd (ATP synthase peripheral stalk subunit d): involved in, IEP PMID:14673795
- Timp3 (TIMP metallopeptidase inhibitor 3): involved in, IEP PMID:17555880

Identifier: GO:1901653
Parent terms: is a cellular response to chemical stimulus; is a response to peptide
